Organism: Sus scrofa
Source: Gene Ontology annotations
Aspect: biological process
Evidence codes: IEA electronic annotation

Genes annotated directly (1):
- TGFB1 (transforming growth factor beta 1): involved in, IEA

Further genes annotated to more specific terms (6):
CSF2, IFNG, IL17RA, MYD88, PLCG2, TLR4

GO term: regulation of interleukin-23 production
Any process that modulates the frequency, rate, or extent of interleukin-23 production.
Identifier: GO:0032667
Synonyms: regulation of IL-23 biosynthetic process; regulation of IL-23 production
Parent terms: is a regulation of cytokine production
Regulates: regulates interleukin-23 production
Child terms with annotated genes: negative regulation of interleukin-23 production (1); positive regulation of interleukin-23 production (5)
